Organism: Macaca mulatta
Source: Gene Ontology annotations
Aspect: biological process
Evidence codes: IBA biological aspect of ancestor

Genes annotated directly (1):
- PFDN5 (prefoldin subunit 5): involved in, IBA

GO term: RNA polymerase III assembly
The aggregation, arrangement and bonding together of a set of components to form the eukaryotic RNA polymerase III complex.
Identifier: GO:1990115
Synonyms: DNA-directed RNA polymerase III complex assembly; RNA Polymerase III complex assembly
Parent terms: is a protein-containing complex assembly
